Organism: Sus scrofa
Source: Gene Ontology annotations
Aspect: molecular function
Evidence codes: IEA electronic annotation

Genes annotated directly (1):
- KDM8 (lysine demethylase 8): enables, IEA

GO term: peptidyl-arginine 3-dioxygenase activity
Catalyzes the reaction: 2-oxoglutarate + [protein]-L-arginine + O2 = [protein]-(3R)-3-hydroxy-L-arginine + CO2 + succinate.
Identifier: GO:0106157
Synonyms: L-arginine 3-hydroxylase activity
Parent terms: is a 2-oxoglutarate-dependent dioxygenase activity; is a catalytic activity, acting on a protein
